Gene set: PMC6642679-NIHMS1529080-supplement-5.xlsx-Sheet1-Supplementary Table 4 ATF3 Target Genes In DN2 B Cells That Are Also SLE Disease DEG ATF3
Species: Homo sapiens
Database: Enrichr library Rummagene transcription factors
Study: PMC6642679
Set type: gene sets mined from supplementary tables of open-access papers
Resource: https://rummagene.com/

Genes (90):
- AHCYL1 (adenosylhomocysteinase like 1)
- ARL4D (ARF like GTPase 4D)
- ATAD3A (ATPase family AAA domain containing 3A)
- ATAD3B (ATPase family AAA domain containing 3B)
- ATAD3C (ATPase family AAA domain containing 3C)
- BACH1 (BTB domain and CNC homolog 1)
- BCL2L11 (BCL2 like 11)
- BCL3 (BCL3 transcription coactivator)
- BRSK2 (BR serine/threonine kinase 2)
- CASP9 (caspase 9)
- CCL4 (C-C motif chemokine ligand 4)
- CCL4L1 (C-C motif chemokine ligand 4 like 1)
- CCL4L2 (C-C motif chemokine ligand 4 like 2)
- CCNL1 (cyclin L1)
- CCNT1 (cyclin T1)
- CDC37 (cell division cycle 37, HSP90 cochaperone)
- CFAP91 (cilia and flagella associated protein 91)
- CRABP2 (cellular retinoic acid binding protein 2)
- CREB5 (cAMP responsive element binding protein 5)
- CST7 (cystatin F)
- CTH (cystathionine gamma-lyase)
- DOLK (dolichol kinase)
- DUSP10 (dual specificity phosphatase 10)
- DUSP16 (dual specificity phosphatase 16)
- DUSP8 (dual specificity phosphatase 8)
- EIF2AK3 (eukaryotic translation initiation factor 2 alpha kinase 3)
- EIF4A3 (eukaryotic translation initiation factor 4A3)
- ETS1 (ETS proto-oncogene 1, transcription factor)
- FILIP1L (filamin A interacting protein 1 like)
- FOSB (FosB proto-oncogene, AP-1 transcription factor subunit)
- FOSL2 (FOS like 2, AP-1 transcription factor subunit)
- GFPT2 (glutamine--fructose-6-phosphate transaminase 2)
- GLA (galactosidase alpha)
- GMPR (guanosine monophosphate reductase)
- GPR146 (G protein-coupled receptor 146)
- GTF2B (general transcription factor IIB)
- GZF1 (GDNF inducible zinc finger protein 1)
- HADH (hydroxyacyl-CoA dehydrogenase)
- HYPK (huntingtin interacting protein K)
- ILF3 (interleukin enhancer binding factor 3)
- INSIG1 (insulin induced gene 1)
- IRF2 (interferon regulatory factor 2)
- IRGQ (immunity related GTPase Q)
- MAFF (MAF bZIP transcription factor F)
- MAPK8IP3 (mitogen-activated protein kinase 8 interacting protein 3)
- MATCAP2 (microtubule associated tyrosine carboxypeptidase 2)
- MDFIC (MyoD family inhibitor domain containing)
- METRNL (meteorin like, glial cell differentiation regulator)
- MIDN (midnolin)
- MKKS (MKKS centrosomal shuttling protein)
- MLF1 (myeloid leukemia factor 1)
- MMP7 (matrix metallopeptidase 7)
- MYADM (myeloid associated differentiation marker)
- NHSL2 (NHS like 2)
- NOD2 (nucleotide binding oligomerization domain containing 2)
- NR4A2 (nuclear receptor subfamily 4 group A member 2)
- OSBPL1A (oxysterol binding protein like 1A)
- PDE4A (phosphodiesterase 4A)
- PLPP3 (phospholipid phosphatase 3)
- PPP1R15A (protein phosphatase 1 regulatory subunit 15A)
- RARA (retinoic acid receptor alpha)
- REL (REL proto-oncogene, NF-kB subunit)
- RIN2 (Ras and Rab interactor 2)
- RNMT (RNA guanine-7 methyltransferase)
- RRP12 (ribosomal RNA processing 12 homolog)
- SH2B3 (SH2B adaptor protein 3)
- SIK1 (salt inducible kinase 1)
- SIRT1 (sirtuin 1)
- SLC16A13 (solute carrier family 16 member 13)
- SLC25A33 (solute carrier family 25 member 33)
- SLC38A2 (solute carrier family 38 member 2)
- SOCS1 (suppressor of cytokine signaling 1)
- SPATA2L (spermatogenesis associated 2 like)
- SPHK1 (sphingosine kinase 1)
- SPRY2 (sprouty RTK signaling antagonist 2)
- SQSTM1 (sequestosome 1)
- SRSF3 (serine and arginine rich splicing factor 3)
- STAT4 (signal transducer and activator of transcription 4)
- TCEAL8 (transcription elongation factor A like 8)
- TMEM273 (transmembrane protein 273)
- TNFAIP3 (TNF alpha induced protein 3)
- TOR4A (torsin family 4 member A)
- TPCN2 (two pore segment channel 2)
- TPRG1 (tumor protein p63 regulated 1)
- TREM1 (triggering receptor expressed on myeloid cells 1)
- TUBB2A (tubulin beta 2A class IIa)
- UPB1 (beta-ureidopropionase 1)
- YJEFN3 (YjeF N-terminal domain containing 3)
- ZBTB1 (zinc finger and BTB domain containing 1)
- ZC3H12A (zinc finger CCCH-type containing 12A)
